# translation repressor activity

Organism: Pseudomonas aeruginosa PAO1
Source: Gene Ontology annotations
Aspect: molecular function
Evidence codes: IBA biological aspect of ancestor

Antagonizes ribosome-mediated translation of mRNA into a polypeptide.

Genes annotated directly (1):
- PA4463 (hypothetical protein): enables, IBA

Identifier: GO:0030371
Parent terms: is a translation regulator activity
